# snRNA binding

Organism: Danio rerio
Source: Gene Ontology annotations
Aspect: molecular function
Evidence codes: IBA biological aspect of ancestor; IEA electronic annotation; ISS sequence or structural similarity

Binding to a small nuclear RNA (snRNA).

Genes annotated directly (2):
- hexim1 (HEXIM P-TEFb complex subunit 1): enables, IEA
- ncbp2 (nuclear cap binding protein subunit 2): enables, ISS

Genes annotated directly: enables, IBA (4):
mepcea, rbmx, snrnp35, toe1

Further genes annotated to more specific terms (13):
- coil (coilin p80)
- larp7 (La ribonucleoprotein 7, transcriptional regulator)
- lsm11 (LSM11, U7 small nuclear RNA associated)
- mettl16 (methyltransferase 16, N6-methyladenosine)
- prpf31 (PRP31 pre-mRNA processing factor 31 homolog (yeast))
- prpf8 (pre-mRNA processing factor 8)
- rbm22 (RNA binding motif protein 22)
- rnpc3 (RNA-binding region (RNP1, RRM) containing 3)
- sart3 (spliceosome associated factor 3, U4/U6 recycling protein)
- sf3b3 (splicing factor 3b, subunit 3)
- snrpa1 (small nuclear ribonucleoprotein polypeptide A')
- snrpb2 (small nuclear ribonucleoprotein polypeptide B2)
- snrpc (small nuclear ribonucleoprotein polypeptide C)

Identifier: GO:0017069
Synonyms: small nuclear RNA binding
Parent terms: is a RNA binding
Child terms with annotated genes: U6 snRNA binding (5); U1 snRNA binding (3); U2 snRNA binding (3); U4atac snRNA binding (1); U5 snRNA binding (1); U12 snRNA binding (1); U7 snRNA binding (1); 7SK snRNA binding (2)
